Organism: Homo sapiens
Source: Harmonizome dataset Rummagene Transcription Factor Associations 2026
Set type: transcription factor
Association: gene-transcription factor associations from automated text-mining of biomedical literature
Measurement: association by text-mining

Genes (12):
- AIF1 (allograft inflammatory factor 1)
- BCL11B (BCL11 transcription factor B)
- CREB1 (cAMP responsive element binding protein 1)
- DCX (doublecortin)
- DLG4 (discs large MAGUK scaffold protein 4)
- GFAP (glial fibrillary acidic protein)
- MAP2 (microtubule associated protein 2)
- PAX6 (paired box 6)
- PECAM1 (platelet and endothelial cell adhesion molecule 1)
- SATB2 (SATB homeobox 2)
- SOX2 (SRY-box transcription factor 2)
- TBR1 (T-box brain transcription factor 1)

Gene list: PMC12225903-main.nxml-Table_2-SOX2_SOX2
Study: PMC12225903
